Curated gene-disease associations, DisGeNET
Organism: Homo sapiens
Each line gives the genes, then the name.

ACTA1 -> MYOPATHY, SCAPULOHUMEROPERONEAL
STIM1, ORAI1, CASQ1 -> MYOPATHY, TUBULAR AGGREGATE, 1
ORAI1 -> MYOPATHY, TUBULAR AGGREGATE, 2
CASQ1 -> MYOPATHY, VACUOLAR, WITH CASQ1 AGGREGATES
FHL1 -> MYOPATHY, X-LINKED, WITH POSTURAL MUSCLE ATROPHY (disorder)
ZNF644 -> MYOPIA 21, AUTOSOMAL DOMINANT
PRIMPOL -> MYOPIA 22, AUTOSOMAL DOMINANT
LRPAP1 -> MYOPIA 23, AUTOSOMAL RECESSIVE
SLC39A5 -> MYOPIA 24, AUTOSOMAL DOMINANT
P4HA2 -> MYOPIA 25, AUTOSOMAL DOMINANT
ARR3 -> MYOPIA 26, X-LINKED, FEMALE-LIMITED
SCO2 -> MYOPIA 6 (disorder)
P3H2 -> MYOPIA, HIGH, WITH CATARACT AND VITREORETINAL DEGENERATION
DMPK, MBNL1 -> MYOTONIC DYSTROPHY 1
ATXN3 -> Machado-Joseph Disease
ATXN3 -> Machado-Joseph Disease Type I
ATXN3 -> Machado-Joseph Disease Type II
ATXN3 -> Machado-Joseph Disease Type III
ATXN3 -> Machado-Joseph Disease Type IV
KIF7 -> Macrocephaly with Multiple Epiphyseal Dysplasia and Distinctive Facies
RIN2 -> Macrocephaly, Alopecia, Cutis Laxa, and Scoliosis
ETV6 -> Macrocytosis, Familial
IGSF1 -> Macroorchidism
NLRC4 -> Macrophage Activation Syndrome
PRL, BMP4, CEBPD -> Macroprolactinoma
TUBB1 -> Macrothrombocytopenia, Autosomal Dominant, Tubb1-Related
ABCG5, ABCG8 -> Macrothrombocytopenia-Stomatocytosis, Mediterranean
ABCA4 -> Macular Degeneration, Age-Related, 2
RAX2 -> Macular Degeneration, Age-Related, 6
HTRA1 -> Macular Degeneration, Age-Related, 7
C3 -> Macular Degeneration, Age-Related, 9
CTNNA1, PRPH2, MAPKAPK3 -> Macular Dystrophy, Butterfly-Shaped Pigmentary, 2
VEGFA, NDP -> Macular Edema, Cystoid
CHST6, VSX1 -> Macular corneal dystrophy
CHST6 -> Macular dystrophy, corneal type 1
VEGFA, NDP -> Macular retinal edema
JUN, S100B -> Mad Hatter Disease
IDH1, IDH2, PTPN11 -> Maffucci Syndrome
FXYD2 -> Magnesium Deficiency
IFT140, IFT172 -> Mainzer-Saldino Disease
